procollagen-proline 4-dioxygenase activity
Bos taurus, Gene Ontology annotations

Catalysis of the reaction: procollagen L-proline + 2-oxoglutarate + O2 = procollagen trans-4-hydroxy-L-proline + succinate + CO2.

Identifier: GO:0004656
Synonyms: procollagen-proline,2-oxoglutarate-4-dioxygenase activity
Parent terms: is a procollagen-proline dioxygenase activity; is a peptidyl-proline 4-dioxygenase activity
Aspect: molecular function
Evidence codes: IBA biological aspect of ancestor; IEA electronic annotation; ISS sequence or structural similarity

Genes annotated directly (4):
- P4HA1 (prolyl 4-hydroxylase subunit alpha 1): enables, IEA; ISS; IBA
- P4HA2 (prolyl 4-hydroxylase subunit alpha 2): enables, IEA; IBA
- P4HA3 (prolyl 4-hydroxylase subunit alpha 3): enables, IEA; ISS; IBA
- P4HB (prolyl 4-hydroxylase subunit beta): contributes to, IEA | enables, ISS
